SNORA8 (Homo sapiens): relations recorded in curated interaction databases

SNORA8 interacts with MOV10 (BioGRID) [PMID 22658674]; SHMT2 (BioGRID) [PMID 22658674]; VIRMA (BioGRID) [PMID 29507755].